melanin biosynthetic process from tyrosine (GO:0006583)
Drosophila melanogaster, FlyEnrichr library GO Biological Process GeneRIF Predicted zscore

Set type: genes predicted for the term from their co-expression with genes already linked to it

Genes (41):
bowl Brf Chc cher Cyfip dia Dredd Fas3 gbb Gli GlyRS Hem Khc kkv kug LanB1 mew mib1 mth mthl10 mys N Nrg Nrx-IV PPO1
Ptp10D Rac2 rols sano sd Sec61alpha Ser sinu Sr-CI Src42A TM9SF2 Tollo mTor Uggt vari zip
